Organism: Homo sapiens
Source: Gene Ontology annotations
Aspect: biological process
Evidence codes: IDA direct assay

Genes annotated directly (1):
- LAPTM5 (lysosomal protein transmembrane 5): involved in, IDA (part of defense response to tumor cell) PMID:19787053

GO term: positive regulation of lysosomal membrane permeability
Any process that increases the frequency, rate or extent of the passage or uptake of molecules by the lysosomal membrane.
Identifier: GO:0097214
Synonyms: positive regulation of lysosome membrane permeability
Parent terms: is a regulation of lysosomal membrane permeability; is a positive regulation of membrane permeability
